GO term: positive regulation of cardiac vascular smooth muscle cell differentiation
Species: Bos taurus
Database: Gene Ontology annotations
Description: Any process that activates or increases the frequency, rate or extent of cardiac vascular smooth muscle cell differentiation.
Identifier: GO:2000724
Synonyms: positive regulation of heart vascular smooth muscle cell differentiation
Parent terms: is a positive regulation of vascular associated smooth muscle cell differentiation; is a positive regulation of cardiocyte differentiation; is a regulation of cardiac vascular smooth muscle cell differentiation
Regulates: positively regulates cardiac vascular smooth muscle cell differentiation
Aspect: biological process
Evidence codes: IEA electronic annotation

Genes annotated directly (1):
- GPER1 (G protein-coupled estrogen receptor 1): involved in, IEA
